# fibroblast growth factor receptor activity

Organism: Mus musculus
Source: Gene Ontology annotations
Aspect: molecular function
Evidence codes: IBA biological aspect of ancestor; IDA direct assay; IEA electronic annotation; ISO sequence orthology; ISS sequence or structural similarity

Combining with a fibroblast growth factor receptor ligand and transmitting the signal across the plasma membrane to initiate a change in cell activity.

Genes annotated directly (5):
- Fgfr1 (fibroblast growth factor receptor 1): enables, IDA PMID:2161540; IEA; ISO; IBA
- Fgfr2 (fibroblast growth factor receptor 2): enables, IEA; ISO; IBA
- Fgfr3 (fibroblast growth factor receptor 3): enables, IDA (occurs in chondrocyte) PMID:14699054; IEA; ISS; IBA; 1 more
- Fgfr4 (fibroblast growth factor receptor 4): enables, IEA; ISO; ISS; IBA
- Fgfrl1 (fibroblast growth factor receptor-like 1): enables, IDA PMID:12813049; IBA; IEA; ISO

Identifier: GO:0005007
Synonyms: FGF receptor activity; FGF-activated receptor activity; FGFR; fibroblast growth factor-activated receptor activity
Parent terms: is a transmembrane receptor protein tyrosine kinase activity
